Organism: Homo sapiens
Source: Harmonizome dataset GeneRIF Biological Term Annotations
Set type: biological term
Association: gene-biological term associations from literature-supported statements describing functions of genes
Measurement: association by literature curation

Genes (22):
- ANGPTL2 (angiopoietin like 2)
- BMP2 (bone morphogenetic protein 2)
- CCN2 (cellular communication network factor 2)
- COL6A1 (collagen type VI alpha 1 chain)
- CTNNB1 (catenin beta 1)
- CX3CL1 (C-X3-C motif chemokine ligand 1)
- CX3CR1 (C-X3-C motif chemokine receptor 1)
- HIF1A (hypoxia inducible factor 1 subunit alpha)
- LEP (leptin)
- MIR155 (microRNA 155)
- MMP1 (matrix metallopeptidase 1)
- MMP3 (matrix metallopeptidase 3)
- MMP9 (matrix metallopeptidase 9)
- PDGFB (platelet derived growth factor subunit B)
- RUNX2 (RUNX family transcription factor 2)
- SOX9 (SRY-box transcription factor 9)
- SPP1 (secreted phosphoprotein 1)
- SRA1 (steroid receptor RNA activator 1)
- STAB2 (stabilin 2)
- STAT3 (signal transducer and activator of transcription 3)
- TGFB1 (transforming growth factor beta 1)
- VEGFA (vascular endothelial growth factor A)

Gene set: flavum
